# Parp11

Organism: Mus musculus
Source: miEAA, miRTarBase mature

microRNAs (8):
- mmu-miR-3082-5p
- mmu-miR-10b-5p
- mmu-miR-706
- mmu-miR-10a-5p
- mmu-miR-139-5p
- mmu-miR-3075-5p
- mmu-miR-340-5p
- mmu-miR-339-5p
